Organism: Mus musculus
Source: miEAA, GO Annotations indirect mature

microRNAs (44):
mmu-miR-124-3p mmu-miR-125a-5p mmu-miR-1306-5p mmu-miR-136-5p mmu-miR-143-3p mmu-miR-144-3p mmu-miR-146a-3p mmu-miR-146a-5p mmu-miR-149-5p mmu-miR-181a-5p mmu-miR-1942 mmu-miR-1946a mmu-miR-1946b mmu-miR-216a-5p mmu-miR-216b-5p mmu-miR-23a-3p mmu-miR-23b-3p mmu-miR-3064-5p mmu-miR-3082-5p mmu-miR-3085-3p mmu-miR-326-3p mmu-miR-329-3p mmu-miR-330-5p mmu-miR-338-5p mmu-miR-340-5p
mmu-miR-34b-5p mmu-miR-362-3p mmu-miR-466d-5p mmu-miR-466f mmu-miR-466f-3p mmu-miR-466f-5p mmu-miR-466h-3p mmu-miR-466h-5p mmu-miR-466i-3p mmu-miR-466i-5p mmu-miR-466j mmu-miR-466k mmu-miR-466l-5p mmu-miR-466m-5p mmu-miR-466n-5p mmu-miR-669f-3p mmu-miR-669m-5p mmu-miR-706 mmu-miR-871-5p

microRNA set: interleukin-17A-mediated signaling pathway (GO:0038173)
